polydactyly, postaxial, type a10
Homo sapiens, GenCC gene-disease validity submissions

Identifier: MONDO:0032785

Genes (1):
- KIAA0825 (KIAA0825): limited (autosomal recessive, Ambry Genetics); strong (autosomal recessive, Labcorp Genetics (formerly Invitae)) PMID:27381092 PMID:30982135; strong (autosomal recessive, PanelApp Australia) PMID:30982135 PMID:32147526
